SAMD15 (Homo sapiens): relations recorded in curated interaction databases

SAMD15 interacts with DDX39A (BioGRID) [PMID 32393512].